Disease: nerve compression syndrome
Species: Xenopus tropicalis
Database: Alliance of Genome Resources disease annotations
Description: Mechanical compression of nerves or nerve roots from internal or external causes. These may result in a conduction block to nerve impulses (due to MYELIN SHEATH dysfunction) or axonal loss. The nerve and nerve sheath injuries may be caused by ISCHEMIA; INFLAMMATION; or a direct mechanical effect.
Identifier: DOID:573
Synonyms: entrapment neuropathies; entrapment neuropathy; external nerve compression syndromes; internal nerve compression syndromes; nerve compression syndromes; nerve entrapment
Parent terms: is a syndrome; is a peripheral nervous system disease
Child terms with annotated genes: carpal tunnel syndrome (2)
Evidence codes: IEA electronic annotation

Associated genes (2):
- mag (myelin associated glycoprotein): marker via orthology, IEA based on Mag (Rno)
- uck1 (uridine-cytidine kinase 1): marker via orthology, IEA based on Uck1 (Rno)

Further genes annotated to more specific terms (2):
- ttr (transthyretin)
- comp (cartilage oligomeric matrix protein)
